Organism: Mus musculus
Source: Alliance of Genome Resources curated wild-type expression
Aspect: anatomical structure

Genes expressed here (35):
- Asic1 (acid-sensing ion channel 1): (TS28, RNA in situ) PMID:9037075
- Asic2 (acid-sensing ion channel 2): (TS28, RNA in situ) PMID:9037075
- Atxn7 (ataxin 7): (TS28, immunohistochemistry) PMID:12039035
- Bcl11a (BCL11 transcription factor A): (TS28, RNA in situ) PMID:15465497; (TS26, RNA in situ) PMID:15465497
- Bcl11b (B cell leukemia/lymphoma 11B): (TS28, RNA in situ) PMID:15465497
- Bhlhe22 (basic helix-loop-helix family, member e22): (TS27, RNA in situ) PMID:12175497
- Cep295nl (CEP295 N-terminal like): (TS28, RNA in situ) PMID:16985004
- Chl1 (cell adhesion molecule L1-like): (TS28, RNA in situ) PMID:10103075
- Comt (catechol-O-methyltransferase): (TS28, immunohistochemistry) PMID:14614146
- Dixdc1 (DIX domain containing 1): (TS28, RNA in situ) PMID:15857680
- Ercc3 (excision repair cross-complementing rodent repair deficiency, complementation group 3): (TS27, RNA in situ) PMID:7805288
- Flt3 (FMS-like tyrosine kinase 3): (TS28, RNA in situ) PMID:7917833
- Galnt17 (polypeptide N-acetylgalactosaminyltransferase 17): (TS28, RNA in situ) PMID:7808217
- Gjc2 (gap junction protein, gamma 2): (TS28, RNA in situ) PMID:11160382
- Hira (histone cell cycle regulator): (TS28, immunohistochemistry) PMID:14614146
- Hspa5 (heat shock protein family A (Hsp70) member 5): (TS28, immunohistochemistry) PMID:16282978
- L1cam (L1 cell adhesion molecule): (TS28, RNA in situ) PMID:10103075
- Lhx9 (LIM homeobox protein 9): (TS28, RNA in situ) PMID:9880598
- Med1 (mediator complex subunit 1): (TS28, RNA in situ) PMID:12270043
- Mef2a (myocyte enhancer factor 2A): (TS28, immunohistochemistry) PMID:9013788
- Pmm1 (phosphomannomutase 1): (TS28, immunohistochemistry) PMID:16115222
- Pmm2 (phosphomannomutase 2): (TS28, immunohistochemistry) PMID:16115222
- Pou2f2 (POU domain, class 2, transcription factor 2): (TS28, RNA in situ) PMID:1550677
- Sebox (SEBOX homeobox): (TS28, RNA in situ) PMID:10922053
- Sh3gl1 (SH3-domain GRB2-like 1): (TS28, RNA in situ) PMID:10816441
- Sh3gl2 (SH3-domain GRB2-like 2): (TS28, RNA in situ) PMID:10816441
- Sh3gl3 (SH3-domain GRB2-like 3): (TS28, RNA in situ) PMID:10816441
- Sil1 (SIL1 nucleotide exchange factor): (TS28, immunohistochemistry) PMID:16282978
- Slk (STE20-like kinase): (TS28, immunohistochemistry) PMID:12480135
- Stx12 (syntaxin 12): (TS26, immunohistochemistry) PMID:12172780; (TS28, immunohistochemistry) PMID:12172780
- Sv2a (synaptic vesicle glycoprotein 2a): (TS26, immunohistochemistry) PMID:23937191; (TS28, immunohistochemistry) PMID:23937191; 1 more
- Tmeff1 (transmembrane protein with EGF-like and two follistatin-like domains 1): (TS28, RNA in situ) PMID:11025219
- Tspyl2 (TSPY-like 2): (TS28, immunohistochemistry) PMID:16374801
- Utp3 (UTP3 small subunit processome component): (TS28, RNA in situ) PMID:11404095
- Zfp2 (zinc finger protein 2): (TS28, RNA in situ) PMID:3409867

Structure: hippocampus CA4
Identifier: EMAPA:32771
Parent terms: part of hippocampus region
